Transcription factor: ZNF814 (zinc finger protein 814)
Species: Homo sapiens
Database: ChEA3 tissue library, fibroblast
Content: genes co-expressed with the factor in samples of this tissue

Co-expressed genes (300):
RP11-307A17.2 C5AR2 ZNF8 SPN CCDC125 ACOT11 GPR82 C2orf81 SCIMP PTGR2 ACBD7 SACK1F IKZF3 KCNB1 GLB1L3 PCDHA4 ZNF562 ZNF850 CIITA IZUMO2 KLRD1 SLFN12L RPS6KA5 ZNF264 KIR3DX1
FAM221A PLEKHD1 LRIG2 PDE6A NOPCHAP1 IZUMO1 AGBL1 HELB INTU TCF23 TIMM23B ZNF587 IRAK1BP1 SERPINA10 CFAP69 MYLK3 ZNF793 MEFV TSSC2 CCDC122 POLR2J3 NIBAN3 FAM153CP GYG2P1 TTYH1
FADS6 ADAMTSL3 MCF2L2 C2CD3 DAND5 EYS CASP10 FAM227A FSIP2 FAM228B TMEM212 ZNF620 DNAAF1 CTC-539A10.7 RP11-153M7.3 LA16C-431H6.6 TSLIG3C ORC4 SCAND2P NAIP ARID1B GEMIN6 CHST6 ALG11 ARHGEF15
ATCAY HINFP EPB41L4A TIGD1 CCDC198 AGO3 CA5A MYCBPAP GTF2IP7 C4BPB SMAD2 ATP10B ZNF556 PGM5P2 INO80C CCDC180 SLC4A8 AL023806.1 L2HGDH ABHD18 TMEM182 ASTN2 LINC02210 SH2D3A C12orf43
ZNF674 IRGQ ASB3 CRIPTO3 C15orf40 RPAP2 HERC2P8 KYNU MPV17L HERC2P5 RNF125 MIPOL1 C4orf36 HAMP FRK CNKSR3 STK33 LAIR1 MTO1 ZNF383 NOS1 TNFRSF9 SPATA6L ZNF169 EFHC1
ZNF490 ATP9B RP11-339B9.1 VAV1 AC073065.3 LRRD1 ZNF445 PRRG4 SYK REL ASB18 FCAR ACSM2A FBXO15 KIAA1328 MTRFR ZNF567 ACAP1 PARP15 ZC3H11D RP11-648O15.1 CCDC144CP MDM4 RP11-10O17.1 ZNF200
ZNF665 FBXO24 UNC80 PINLYP ZNF891 ZNF506 PLA2G2D CFLAR OCLN ETF1P2 OTUD6A ADGRG2 SREK1IP1 RCSD1 TNFSF14 ZNF519 SEC14L6 GNAI3 ZNF714 TAF8 CYP3A5 HACE1 WDPCP FAM241A INPP5B
RP11-226E21.4 AC004953.1 PPARGC1B FTO GLIPR1L2 NLRP12 ZNF471 CEACAM22P GABRG3 MORC4 METTL21A CFAP107 SLC28A2 CYSLTR1 LRRTM4 ANKLE1 XKR9 ERVW-1 ABCA13 ZNF766 MAST1 METTL2B CCDC30 MAPKAPK5 SULT1B1
MAB21L3 FUT9 LRRC57 SLC13A5 RP11-58E21.1 RP11-23E10.4 GNRHR2 MYO1F HERC2P9 BCAS4 SLC19A3 FHIT KPNA5 PDE12 BLOC1S6 CEP95 CCDC150 PDZD2 DMAC2L SPATS2 PAEP CD84 LRCH3 PSPN YWHAQP5
RAB3IP RP5-1000K24.2 TPH2 TMEM191C RP1L1 C2orf92 PCDHA9 GADL1 KCNA7 ATP6V0A2 RDH16 ZFP14 FMC1 ATP1A4 TRMT10B CTCFL AL354828.1 CFAP54 SFT2D2 ZNF713 AKR1B15 AC008565.1 CMB9-22P13.1 AC004813.1 HLA-DQA1
ACOXL HTN1 ZNF844 ZNF684 SLC60A2 RASGRP3 REXO1L1P CRYBB2P1 ELOVL7 NPFFR1 ZDHHC24 TMEM45A OPHN1 PLIN5 CFAP221 COA1 PLEKHG6 ADGRE2 TMEM192 ODF2L ZBTB8B CFAP97D1 RGS22 TBC1D8B CHD2
CELP MYORG EPC1 CNBD2 CR1 ZNF785 CLN5 C5AR1 ZNF616 CATSPERG ORC6 AC005281.1 ZNF280D COL28A1 BORCS8 TRIM73 RCL1 RP11-644F5.10 PPIP5K2 AC110926.4 PTCHD1 NMUR1 VWA5B1 ZBTB25 RASEF
